PMC7566571-supp 075176.120 Supplemental Tables.xlsx-Supplemental Table S9-Up In KO Mice 1
Homo sapiens, Enrichr library Rummagene signatures

Study: PMC7566571
Set type: gene sets mined from supplementary tables of open-access papers
Resource: https://rummagene.com/

Labelled up (1492):
A4GALT, AACS, AARSD1, ABCC1, ABCE1, ABCF2, ABCF2-H2BK1, ABHD1, ABL2, ABR, ABRAXAS2, ABTB2, ACAN, ACAP2, ACBD3, ACOT7, ACSL4, ACTN4, ACTR2, ACTR3, ACVR1, ACVR1B, ADAMTSL4, ADGRA3, ADGRG2,
ADPRS, ADRM1, ADSS2, AEBP2, AFAP1L2, AFF3, AFG3L2, AGFG1, AGGF1, AGPAT2, AGPAT4, AGPAT5, AHCTF1, AIG1, AKAP10, ALCAM, ALDH1L2, ALG9, ALOX12B, AMER2, AMMECR1L, AMOTL1, AMPD2, AMZ2, ANK1,
ANKHD1, ANKHD1-EIF4EBP3, ANKRD13C, ANKRD49, ANO6, ANP32B, ANXA11, ANXA3, ANXA7, ANXA8, ANXA8L1, AOC2, AOC3, APAF1, APOBR, APPBP2, APRT, AQP9, AQR, ARF1, ARF5, ARF6, ARHGAP1, ARHGAP17, ARHGAP31,
ARHGAP35, ARHGAP44, ARHGEF10L, ARHGEF17, ARHGEF40, ARHGEF5, ARID1A, ARL15, ARL6IP5, ARL8A, ARPC1A, ARPC1B, ARPC2, ARPC5, ARSB, ARSG, ARSJ, ASAH1, ASNS, ASPNAT, ASTN2, ASXL1, ATAD3A, ATAD3B, ATAD3C,
ATF2, ATF5, ATF6, ATG14, ATOSB, ATP10A, ATP11C, ATP13A3, ATP1B1, ATP6AP1, ATP9B, ATXN2L, B3GALNT1, B3GNT2, B3GNT9, B4GALT1, B4GAT1, BACE2, BAG2, BAHCC1, BAIAP2L1, BAK1, BATF3, BAZ1A, BCAN,
BCAT1, BCL10, BCL2L1, BCOR, BEAN1, BICD2, BID, BIRC6, BLOC1S2, BLZF1, BMP6, BMPER, BOD1, BOD1L2, BPIFC, BPNT2, BRD1, BRD4, BROX, BTD, BZW1, C1QTNF1, C3, C4A, C4B,
C4B_2, CACNA1A, CACNA1D, CACNG4, CALM2, CALU, CAMK1D, CAMSAP1, CAND1, CAPN1, CAPN15, CAPN2, CARD19, CAV2, CBLL1, CBLL2, CCAR2, CCDC186, CCL5, CCM2, CCN2, CCNE2, CCNYL1, CCNYL2, CCNYL3,
CCT3, CCT4, CCT5, CD14, CD164, CD24, CD47, CD82, CD83, CD9, CD99L2, CDC42BPB, CDC42SE1, CDC42SE2, CDK12, CDK16, CDK5R1, CDK6, CDO1, CDR2, CDSN, CDV3, CEACAM1, CEACAM5, CEACAM6,
CEACAM7, CEBPZ, CEP76, CEP85, CEPT1, CFL2, CGNL1, CGREF1, CHADL, CHCHD2, CHCHD2P9, CHCHD4, CHD5, CHD7, CHEK1, CHIC2, CHMP1B, CHMP7, CHPF2, CHST11, CHST2, CHST7, CISH, CKAP4, CLCF1,
CLCN5, CLIC4, CLINT1, CLNS1A, CLUH, CMIP, CMTM3, CMTM4, CNBP, CNEP1R1, CNNM2, CNOT12, CNOT6, CNOT6L, CNOT7, COBL, COL15A1, COL28A1, COL4A5, COL4A6, COL5A3, COL6A1, COL6A2, COL6A3, COL8A2,
COMT, COPS8, COQ4, COX4I2, COX8A, CP, CPD, CPM, CPSF1, CPSF2, CPSF7, CPT2, CPXM2, CR2, CREB1, CREB3, CREB3L1, CRLF1, CRLS1, CRYAB, CRYBG1, CRYBG3, CSF1, CSF2, CSGALNACT1,
CSNK1G3, CSNK2A2, CSPG4, CSTB, CSTF2T, CTBP1, CTIF, CTNNA1, CTSD, CTSL, CTSV, CTTN, CUBN, CUL3, CXCL1, CXCL14, CXCL2, CXCL3, CXCL5, CXCL6, CYB5R3, CYFIP1, CYP27B1, CYP7B1, CYRIA,
DAGLA, DAPP1, DAZAP2, DBI, DCAF1, DCAF10, DCAF12, DCAF13, DCUN1D5, DDOST, DDR2, DDX10, DDX21, DDX47, DDX6, DEGS1, DERL2, DHCR24, DHRS3, DHX15, DHX40, DIO2, DIP2C, DKC1, DLC1,
DLD, DLGAP4, DLL1, DLST, DNAH10, DNAJA2, DNAJA3, DNAJB9, DNAJC16, DOK4, DOK5, DPH7, DPY19L1, DSE, DSG2, DST, DTWD1, DUS1L, DUSP22, DYNC1H1, DYNC1LI1, DYNC1LI2, DYRK2, E2F4, EAF1,
EDC4, EEA1, EEF1E1, EEIG1, EEIG2, EFHD2, EFNA1, EFNB1, EGFR, EHD2, EHD3, EIF1AD, EIF2AK3, EIF2AK4, EIF2S1, EIF2S2, EIF3A, EIF3C, EIF3CL, EIF3D, EIF3G, EIF4A1, EIF4E2, EIF4E3, EIF4EBP1,
EIF4G1, EIF4G2, EIF5A, EIF5AL1, EIF5B, EIF6, ELAVL1, ELF1, ELK3, ELL2, ELOVL7, ELP5, EMB, EMC6, EMILIN1, EML1, EMP1, EMP2, EMP3, ENDOD1, ENPP4, ENTPD4, ENTREP2, EPB41L1, EPN2,
EPRS1, ERAP1, ERBB4, ERBIN, ERG, ERG28, ERGIC2, ERICH2, ERN1, ESF1, ETF1, ETV3, EXOC3L4, EXOSC1, EXTL1, EYA3, FADS1, FADS3, FAIM, FAM114A1, FAM120A, FAM133A, FAM133B, FAM180A, FAM20C,
FAM219A, FAM91A1, FAS, FAT1, FAT4, FBN1, FBRS, FBXL3, FBXO28, FBXO30, FBXO38, FBXO45, FBXO7, FDFT1, FGF18, FGF2, FGF7, FGFR1, FGFR2, FIP1L1, FKTN, FLII, FLNB, FLRT2, FLYWCH1,
FMN1, FMR1, FNDC3B, FNDC5, FOXK1, FOXK2, FOXO1, FOXP4, FOXS1, FRAS1, FRMD4A, FTCD, FTSJ3, FXYD3, FXYD5, FYN, FYTTD1, G3BP1, GAB1, GAB2, GAB4, GABPB1, GALNT3, GALNT4, GAPVD1,
GAR1, GARIN3, GCH1, GCLM, GCNT1, GDNF, GEMIN5, GFPT2, GFRA1, GHITM, GIT1, GJA1, GLCE, GLIS1, GNA13, GNA14, GNAI3, GNB4, GNG2, GNG5, GNG5B, GNL3, GNPTAB, GOLGB1, GOLT1B,
GON4L, GORASP2, GOSR2, GP1BB, GPALPP1, GPC1, GPC3, GPHA2, GPN2, GPR27, GPR68, GPRC5B, GRAP, GRAPL, GRK2, GRPEL2, GRWD1, GSAP, GSDME, GSE1, GSPT1, GSR, GTF2F2, GTF3C4, GUCD1,
GXYLT2, GYS1, HACD2, HAL, HAO1, HAPLN4, HARS1, HAS2, HAX1, HEATR5A, HECTD1, HERPUD2, HFE, HGS, HIPK2, HIPK3, HIVEP2, HIVEP3, HK2, HM13, HMGA2, HMGB1, HNRNPF, HOMER2, HOMEZ,
HPRT1, HR, HS2ST1, HS3ST3B1, HSPA13, HSPA9, HSPBAP1, HYCC1, IBTK, ICAM1, ICOSLG, IDO2, IER3IP1, IFITM2, IFITM3, IFNGR2, IGF2BP1, IGFBP2, IGSF3, IGSF9B, IKBKE, IL13RA1, IL15RA, IL1R1, IL1RAP,
IL31RA, IL33R, IL36A, IL36R, IL4I1, IL4R, IMP4, INHBA, INO80, INO80D, INTS13, INTS5, IPO5, IQGAP1, IREB2, IRF4, IRX5, ISG20L2, IST1, ITCH, ITGA2, ITGA5, ITGA9, ITGAV, ITGB3,
ITM2A, ITPRIPL2, JADE2, JAGN1, JAK2, JDP2, JTB, KALRN, KANK1, KANSL3, KCMF1, KCNK1, KCNK3, KCNK5, KCNQ4, KCTD10, KCTD21, KCTD4, KDELR1, KDELR2, KDM1B, KDM7A, KHK, KIF21A, KIF26B,
KIF3B, KIFC3, KLF3, KLF5, KLHDC2, KLHDC3, KLK8, KMT2B, KPNB1, KRT13, KRT36, KTI12, LAMB2, LAMC1, LANCL2, LANCL3, LARGE1, LARP1B, LARP4, LARP4B, LAS1L, LATS1, LCAT, LCN2, LDHB,
LDLRAD3, LEMD2, LEO1, LGALS3, LGALSL, LHFPL6, LIFR, LIMCH1, LIN7C, LITAF, LLPH, LMAN2, LMO4, LNX1, LONP1, LONRF1, LOX, LOXL4, LPAR1, LPCAT1, LPCAT3, LPGAT1, LPIN2, LPP, LRATD2,
LRCH1, LRRC17, LRRC58, LRRC61, LRRC8B, LRRC8C, LRRC8D, LSAMP, LSM11, LTBP4, LTBR, LUM, LURAP1L, LUZP2, LY75, LY75-CD302, M6PR, MAB21L3, MACROH2A1, MAML1, MAML2, MAMLD1, MAN2A1, MAN2B1, MAP1A,
MAP2K3, MAP3K6, MAP7D2, MAPK1IP1L, MAPK6, MARK1, MARK3, MARK4, MAST4, MATN4, MAX, MB21D2, MBD1, MBNL2, MBOAT1, MCAT, MCFD2, MCRS1, MDFIC, MDH2, ME1, MECOM, MECP2, MED13, MED13L,
MED19, MEDAG, MELTF, MESD, METAP1, METAP2, MEX3C, MFHAS1, MFN1, MGAT2, MGAT4B, MGAT5, MGLL, MICALL1, MID1IP1, MID2, MIER2, MIF4GD, MINDY1, MINK1, MINPP1, MIOS, MMP10, MMP12, MMP2,
MMP28, MMP3, MOGS, MR1, MRAS, MRPL12, MRPL45, MRPS2, MRPS27, MSANTD3-TMEFF1, MSL2, MSN, MT-ATP8, MT-CO1, MT-CO2, MT-CO3, MT-ND1, MT-ND2, MT-ND4, MT-ND4L, MT-ND5, MT-ND6, MTAP, MTCL2, MTMR6,
MTPAP, MTSS2, MTX2, MUSK, MUSTN1, MVD, MXD4, MYADM, MYBBP1A, MYBPH, MYDGF, MYLK2, MYO10, MYO19, MYO1E, MYO1G, MYO9A, N4BP1, NAA20, NACC1, NADK, NARS1, NAV1, NBAS, NCKAP1L,
NCLN, NCOA6, NCOR2, NCSTN, NDFIP2, NDRG1, NDRG3, NECTIN3, NEDD4L, NEK1, NEK6, NEURL3, NFATC1, NFE2L1, NFE2L2, NFKBIL1, NFXL1, NGEF, NGF, NHLRC2, NHP2, NIBAN1, NIFK, NIP7, NLRP3,
NMD3, NMNAT2, NMT1, NOC2L, NOC3L, NOCT, NOD1, NOD2, NOL9, NOP14, NOP16, NOP2, NOP58, NOP9, NOS1, NOTCH2, NOTUM, NPLOC4, NPTN, NRF1, NRG2, NRP2, NRXN2, NSD2, NSFL1C,
NSG1, NSUN2, NT5C1A, NUFIP2, NUMBL, NUP153, NUP160, NUP54, NUP62, NUP88, NUP93, OAF, OGA, OGN, ORAI2, OSBPL11, OSMR, OTOR, PABPC4, PACSIN2, PAFAH1B1, PAFAH1B2, PALM2AKAP2, PAMR1, PANK3,
PAPPA, PATL1, PCBP1, PCDH1, PCDHGC4, PCF11, PCK2, PCNX1, PCOLCE2, PCSK6, PDCD6IP, PDE1A, PDE1B, PDE8A, PDGFA, PDGFB, PDIA5, PDLIM4, PENK, PERM1, PES1, PGS1, PHF10, PHF13, PHGDH,
PHLDB1, PHRF1, PHTF1, PIAS2, PIEZO1, PIGM, PIGQ, PIK3CD, PIK3R5, PIM2, PIP4P2, PITPNB, PITPNC1, PITPNM1, PITRM1, PKN3, PKP4, PLA2G4A, PLA2G4E, PLAA, PLAGL2, PLAUR, PLCD1, PLEC, PLEKHA1,
PLEKHA5, PLEKHA6, PLEKHN1, PLET1, PLIN3, PLOD1, PLOD3, PLPBP, PLPP1, PLPP3, PLSCR1, PLXNA1, PLXND1, POC1B-GALNT4, PODXL2, POLH, POLR1B, POLR1D, POM121, POM121B, POM121C, PON2, POR, POU2AF3, PPAN,
PPAN-P2RY11, PPARD, PPARG, PPM1H, PPM1L, PPP1CC, PPP1R11, PPP1R18, PPP2R5A, PPP3CB, PPP4R2, PPP4R3A, PPRC1, PPTC7, PRDM4, PRDM6, PREB, PREP, PRG4, PRKAR1B, PRKCA, PRMT2, PRMT5, PRR13, PRSS56,
PRXL2B, PSAT1, PSEN1, PSG1, PSG3, PSG4, PSG6, PSG7, PSG8, PSG9, PSMA4, PSMC2, PSMD1, PSMD2, PSMD4, PSMD7, PSME3, PTBP1, PTGES, PTGES3, PTGES3L-AARSD1, PTGFRN, PTGR3, PTPMT1, PTPN12,
PTPN14, PTPN2, PTPN23, PTPRF, PTTG1IP, PTX3, PUM2, PUM3, PVR, PWP1, PWP2, PXDC1, PXN, PYGB, QKI, QRICH1, QSOX2, QTRT2, RAB10, RAB11FIP1, RAB11FIP4, RAB11FIP5, RAB12, RAB18, RAB20,
RAB2A, RAB31, RAB35, RAB3GAP2, RAB5A, RAB8A, RABGEF1, RAC1, RAD21, RAD23B, RAD54L2, RADIL, RALB, RAMP2, RAN, RANBP1, RANBP2, RANGAP1, RAP1GAP2, RAP2B, RAP2C, RAPGEF5, RAPH1, RARS1, RARS2,
RASA1, RASAL2, RASSF8, RBBP5, RBBP6, RBBP8, RBFOX1, RBM19, RBM34, RBMS1, RBPMS, RBX1, RCC1, RDH11, RDH13, RDH14, RDX, RETREG2, RETREG3, RGMA, RHBDD1, RHNO1, RHO, RHOF, RHOG,
RHOJ, RIBC1, RIC8A, RIPK2, RIPOR1, RLIM, RMND5A, RND1, RNF103, RNF111, RNF144B, RNF182, RNF19A, RNF19B, RNF24, RNF4, RNF7, RNPEPL1, ROBO1, ROCK1, ROCK2, ROR1, RPL36A, RPL36AL, RPN1,
RPS6KA3, RRAS, RREB1, RRN3, RRN3P2, RRP36, RRP7A, RRP7BP, RSL1D1, RSPRY1, RTN3, RXRB, S100A10, S100A11, S100A13, S100A6, S1PR1, SAMD11, SAMD4B, SAMD5, SAMHD1, SAP30BP, SASH1, SAV1, SBDS,
SCAF8, SCARA5, SCARB2, SCFD2, SCHIP1, SCIN, SCN1B, SCO2, SCUBE3, SDC3, SEC11C, SEC14L1, SEC16A, SEC24D, SELENOI, SEMA3E, SEMA4A, SEMA4B, SEMA7A, SENP6, SERP1, SERPINF1, SERPING1, SESN2, SETD5,
SF3A2, SF3B3, SF3B4, SF3B5, SFR1, SFSWAP, SFT2D1, SH2B3, SH2D4A, SH3KBP1, SH3PXD2A, SH3PXD2B, SH3TC2, SHB, SHF, SHISA6, SHMT2, SHOC2, SHQ1, SIAH1, SIPA1L1, SIPA1L2, SLC11A2, SLC16A1, SLC1A1,
SLC1A4, SLC1A5, SLC1A7, SLC20A1, SLC20A2, SLC22A23, SLC22A4, SLC25A45, SLC25A46, SLC26A7, SLC28A3, SLC2A10, SLC30A4, SLC30A6, SLC35B4, SLC35F1, SLC35F5, SLC38A1, SLC38A2, SLC38A7, SLC39A13, SLC39A2, SLC39A9, SLC43A3, SLC49A4,
SLC4A8, SLC66A2, SLC6A9, SLC71A1, SLC7A1, SLC7A11, SLC7A2, SLC7A7, SLC7A8, SLC9A1, SLCO2A1, SLCO5A1, SLK, SLPI, SLURP1, SMAD1, SMAD3, SMAD4, SMAD5, SMG8, SMIM3, SMNDC1, SMOC1, SMURF1, SMYD5,
SNCG, SNRPA1, SNX9, SOAT1, SOAT2, SOD3, SON, SORBS3, SOS2, SPATA2, SPCS2, SPCS3, SPIRE1, SPRED2, SPRYD3, SPRYD4, SPTLC2, SQLE, SRC, SREBF2, SRGAP1, SRGAP3, SRP54, SRPRA, STAT5B,
STAT6, STAU1, STBD1, STK10, STN1, STRAP, STX11, STX6, SUCO, SULF1, SUMO1, SUN2, SV2C, SYDE1, SYK, SYNCRIP, SYNE2, SYNGR2, SYNPO2, SYS1, SYT7, TAB2, TACC2, TADA3, TAF4B,
TAFA5, TAOK1, TAOK3, TAP2, TAPBP, TASOR2, TATDN2, TAX1BP1, TBC1D10A, TBC1D15, TBL3, TBX15, TBX3, TBX6, TCERG1, TCN2, TCP1, TCP11L2, TEAD4, TENT5A, TEX10, TEX2, TEX26, TEX264, TFB2M,
TFG, TGFA, TGFB2, TGFBI, TGFBR2, TGM1, THOC6, TIAM1, TIAM2, TIMM10, TIMM23, TIMM23B, TIMP1, TJP2, TLCD3A, TLE3, TLK1, TLN1, TLNRD1, TLR2, TM9SF3, TM9SF4, TMA16, TMBIM1, TMC8,
TMED5, TMEFF1, TMEM106C, TMEM115, TMEM123, TMEM131L, TMEM154, TMEM214, TMEM43, TMEM47, TMEM51, TMEM65, TMF1, TMOD3, TMSB10, TNFAIP2, TNFRSF11B, TNFRSF21, TNK2, TNPO3, TNS3, TOMM40, TOMM5, TOMM70, TOR1B,
TPBG, TPCN1, TPCN2, TPD52L2, TPM3, TRAF1, TRAF2, TRAPPC4, TRAPPC6B, TRIM27, TRIM35, TRIM47, TRIM56, TRIO, TRMT44, TRPM6, TRPV4, TSHZ1, TSPAN3, TSPAN8, TSPO, TSR1, TTI2, TTYH2, TWNK,
TXN, TXNDC5, TXNDC9, TXNL1, TXNRD3, UBA3, UBAP2L, UBE2D3, UBE2F, UBE2G2, UBE2I, UBE2J1, UBE2J2, UBE2N, UBE2NL, UBE2Z, UBE3A, UBE4B, UBIAD1, UBOX5, UBQLN1, UBXN7, UCMA, UGDH, UGT1A10,
UGT1A7, UGT1A8, UGT1A9, UHRF2, UNC80, UPP1, UQCRC1, UQCRFS1, UQCRFS1P1, URB1, USO1, USP10, USP24, USP31, USP7, USP8, USPL1, UTP23, UTP4, UTP6, VCP, VDAC3, VEZF1, VIPR1, VLDLR,
VPS25, VPS35, VPS36, VPS37A, VPS4B, VPS54, VSIR, WAC, WAPL, WASHC4, WDR1, WDR25, WDR3, WDR43, WDR48, WDR75, WDR77, WDR83OS, WFIKKN2, WIF1, WNT10B, WNT11, WWTR1, XBP1, XPO4,
XPOT, XYLT1, YAE1, YARS2, YES1, YPEL2, YPEL3, YTHDC1, YTHDF1, YTHDF2, YWHAG, YY1AP1, ZBTB39, ZBTB46, ZBTB7A, ZBTB7C, ZC3H12A, ZC3H12C, ZC3H15, ZC3H18, ZC3H3, ZC3HAV1, ZCCHC12, ZCCHC18, ZCCHC24,
ZDHHC3, ZDHHC5, ZDHHC9, ZEB1, ZFAND3, ZFYVE1, ZHX2, ZKSCAN3, ZKSCAN4, ZNFX1, ZNRF1, ZPR1, ZRSR2, ZRSR2P1, ZSWIM6, ZSWIM8, ZYG11B
